Organism: Xenopus laevis
Source: Alliance of Genome Resources disease annotations
Evidence codes: IEA electronic annotation

Associated genes (1):
- ndufa12.S (NADH:ubiquinone oxidoreductase subunit A12 S homeolog): implicated via orthology, IEA based on NDUFA12 (Hsa)

Disease: nuclear type mitochondrial complex I deficiency 23
A nuclear type mitochondrial complex I deficiency that has material basis in homozygous or compound heterozygous mutation in the NDUFA12 gene on chromosome 12q22.
Identifier: DOID:0112087
Synonyms: MC1DN23
Parent terms: is a autosomal recessive disease; is a nuclear type mitochondrial complex I deficiency
